Organism: Drosophila melanogaster
Source: Alliance of Genome Resources disease annotations
Evidence codes: IEA electronic annotation

Associated genes (1):
- Sec23 (Secretory 23): implicated via orthology, IEA based on SEC23B (Hsa)

Disease: Cowden syndrome 7
A Cowden syndrome that has material basis in heterozygous mutation in the SEC23B gene on chromosome 20p11.
Identifier: DOID:0081003
Synonyms: CWS7
Parent terms: is a autosomal dominant disease; is a Cowden syndrome
